Disease: palmoplantar keratoderma-esophageal carcinoma syndrome
Species: Homo sapiens
Database: Rat Genome Database disease ontology annotations
Description: A syndrome characterized by palmoplantar keratoderma and esophageal cancer that has material basis in heterozygous mutation in the RHBDF2 gene on chromosome 17q25.1.
Identifier: DOID:0111506
Synonyms: Bennion-Patterson syndrome; Howell Evans syndrome; keratosis palmaris et plantaris with esophageal cancer; keratosis palmoplantaris-esophageal carcinoma syndrome; keratosis palmoplantaris with esophageal cancer; palmoplantar hyperkeratosis-esophageal carcinoma syndrome
Parent terms: is a autosomal dominant disease; is a syndrome; is a palmoplantar keratosis; is a esophageal cancer
Evidence codes: EXP inferred from experiment; IAGP association of genotype and phenotype; ISS sequence or structural similarity

Genes annotated directly (1):
- RHBDF2 (rhomboid 5 homolog 2): EXP from CTD; IAGP from ClinVar; IAGP from OMIM; 4 more
